# ZNF148 (zinc finger protein 148)

Organism: Homo sapiens
Source: ChEA3, GTEx co-expression library
Content: the 300 genes whose expression follows the factor's most closely across GTEx samples

Co-expressed genes (300):
CDC73, POLK, RBM27, CWC22, GABPA, TMEM267, ZNF322, RSF1, ZNF639, ERCC6L2, ZBTB2, STAG2, RO60, EPC2, SP3, CASP8AP2, GTF2A1, DEK, CDC27, LYSMD3, CFAP97, TNPO1, MIER1, POT1, ZNF136,
FBXL3, ROCK1, PIBF1, ENTPD1-AS1, ATRX, RAB3GAP2, ZNF699, PHF20L1, BTBD7, ZC3H7A, FHIP2A, MBNL1, THAP6, ATF1, ZNF790, STAG1, ALKBH8, CLN5, ZNF45, METTL25, ZNF654, MIB1, PURA, PHC3, ZNF644,
ZEB1-AS1, CGGBP1, DNAJC13, YTHDF3, CEP120, KLHL28, KLHL20, USP8, ZFHX3, HAPSTR1, BLOC1S5, LSM14A, FPGT, MTX3, BNIP2, THAP1, CREB1, TRDMT1, PRIMPOL, PABIR1, SHOC2, ZNF573, ZZZ3, SCAF11, FCF1,
PIK3CA, RBM43, PPIG, CPQ, UPF2, KCTD18, ZNF383, TWSG1, ZNF674, DCAF17, FTX, PAPOLG, RSBN1L, TTC33, RBM41, MKLN1, TOR1AIP1, HMGN4, RC3H2, TTF1, ZNF354C, ZNF197, CPED1, LATS1, PBRM1,
NR3C1, WASHC4, PPP2R5E, RNF180, ABRAXAS1, PPIL4, ZNF627, ZNF611, GOLGA8R, TIGD7, WDSUB1, SPOPL, ZNF397, TAF1A, UTP23, CREB3L2, ZNF597, GTF2H2C, ZNF701, SNX13, LATS2, SHPRH, KIN, ZNF225, SMAD9,
ERCC8, TCEA1, ASB7, AFF1, SDC2, ZBTB38, ZNF501, MYNN, ZNF84, ZNF268, TAF2, SNX2, DCPH1, ACVR1, ZNF507, HDX, CDC5L, SLFN12, REST, QNG1, SMNDC1, ZXDA, RRM2B, SMAD2, PIGK,
YY1, MTDH, CTDSPL2, SRSF10, SAMTOR, ZNF155, USP34, METTL15, SNX18, SCUBE3, ZNF527, ALG10B, ZNF891, BICRAL, RECQL, SMAD4, ZNF791, CWF19L2, SP4, ZBTB6, UTP14C, GINM1, PRKG1, MCPH1, ING3,
AP1B1, JRKL, STAM2, LINC00310, RSRC1, ZNF264, ZNF486, VIRMA, DDX6, BDP1, PHF3, MSC-AS1, PARP11, SMCR8, ICE1, AEBP2, SLC30A6, CREBRF, ZMYM5, ZSCAN23, EFR3A, ALG11, METTL16, BMPR1A, SOCS4,
ESD, ZNF17, TYW3, PRRX1, TMEM184C, ZBTB26, CAPN7, ESCO1, ZNF665, ZNF737, RFXAP, RNF111, MARCHF7, MED13, PDGFC, ZNF224, SCAF8, C11orf58, CDC40, ZNF570, ZNF808, RBM12B, MAP7D3, GLUD1P3, ZFX,
IPO8, MYLIP, ZNF417, CHM, ZSCAN12, METTL18, RPS6KA6, ZNF567, ZNF718, TOPORS, ITGB3, ZNF180, ZSCAN20, DDX50, CYP20A1, SETD2, ANAPC10, NIPBL, ASXL2, STXBP4, RHBDD1, UGDH-AS1, GOLGA8Q, GLT8D2, MTREX,
ZNF70, FBXL4, FAT4, ATG5, VEZT, TASOR, RCBTB2, RALGAPA1P1, SLC7A6OS, HPS3, ZNF619, MAT2B, ABHD13, YY2, IFT25, NBEAL1, METTL14, FZD1, ZNF805, CRIM1, ARID4B, HCG11, ZBTB1, METTL4, ZNF852,
LCLAT1, TANK, HOOK3, KRR1, ZNF407, COMMD2, ZNF572, MMGT1, JAK2, MANEA-DT, TBX18, VCPIP1, PUS10, ATG12, ZNF283, ENTPD1, SYNCRIP, TRIQK, MAP3K2, RBM7, PRORSD1P, WDFY1, SENP6, DNAJB14, MLH3
